# spongiotrophoblast layer development

Organism: Macaca mulatta
Source: Gene Ontology annotations
Aspect: biological process
Evidence codes: IEA electronic annotation

The process in which the spongiotrophoblast layer of the placenta progresses from its formation to its mature state.

Genes annotated directly (1):
- ASCL2 (achaete-scute family bHLH transcription factor 2): involved in, IEA

Further genes annotated to more specific terms (1):
IGF2

Identifier: GO:0060712
Parent terms: is a tissue development; is a animal gross anatomical part developmental process; part of embryonic placenta development
Child terms with annotated genes: spongiotrophoblast layer developmental growth (1)
